interchromatin granule
Xenopus laevis, Gene Ontology annotations

A class of nuclear body measuring 20-25 nm in diameter and distributed throughout the interchromatin space, linked together by thin fibrils. They are believed to be storage centers for various snRNAs, snRNPs, serine/arginine-rich proteins and RNA polymerase II. A typical mammalian cell contains 25-50 clusters of interchromatin granules. Interchromatin granule clusters do not contain the heterogeneous nuclear RNA-binding proteins (hnRNPs).

Identifier: GO:0035061
Synonyms: ICG
Parent terms: is a nuclear body
Aspect: cellular component
Evidence codes: ISS sequence or structural similarity

Genes annotated directly (1):
- cpsf6.S (cleavage and polyadenylation specific factor 6 S homeolog): located in, ISS
